# Accommodative esotropia

Organism: Homo sapiens
Source: Human Phenotype Ontology gene annotations

A form of esotropia (convergent deviation of the eyes) associated with activation of the accommodative reflex.

Genes with this phenotype in their diseases (4):
- AHR (aryl hydrocarbon receptor): foveal hypoplasia 3 (OMIM:620958, 3/3)
- ARPC4 (actin related protein 2/3 complex subunit 4): developmental delay, language impairment, and ocular abnormalities (OMIM:620141, 1/7)
- KDM6B (lysine demethylase 6B): neurodevelopmental disorder with coarse facies and mild distal skeletal abnormalities (OMIM:618505, 1/1)
- TBX1 (T-box transcription factor 1): DiGeorge syndrome (OMIM:188400)

Further genes annotated to more specific terms (1):
MED12

Identifier: HP:0020046
Parent terms: is a Esotropia
Child terms with annotated genes: Convergence excess esotropia (1)
